GO term: voltage-gated chloride channel activity
Species: Bos taurus
Database: Gene Ontology annotations
Description: Enables the transmembrane transfer of a chloride ion by a voltage-gated channel. A voltage-gated channel is a channel whose open state is dependent on the voltage across the membrane in which it is embedded.
Identifier: GO:0005247
Synonyms: voltage gated chloride channel activity; voltage-dependent chloride channel activity
Parent terms: is a chloride channel activity; is a voltage-gated monoatomic anion channel activity
Aspect: molecular function
Evidence codes: IBA biological aspect of ancestor; IEA electronic annotation

Genes annotated directly (4):
- TMC4 (transmembrane channel like 4): enables, IBA
- CLCNK (chloride voltage-gated channel K): enables, IEA; IBA
- CLCN6 (chloride voltage-gated channel 6): enables, IEA; IBA
- CLCN1 (chloride voltage-gated channel 1): enables, IEA; IBA

Genes annotated directly: enables, IEA (4):
CLCN4, ANO1, CLCN2, CLCN5
